Relations of Homo sapiens SMG5 in MSigDB transcription factor motif sets, through Pathway Commons

SMG5 has its expression controlled by HNF4A; MAZ; MEIS1; NHLH1; NR2F2; PITX2; PPARA; REPIN1; SF1; SMAD3; UBP1.